Organism: Rattus norvegicus
Source: Alliance of Genome Resources disease annotations
Evidence codes: IEA electronic annotation

Associated genes (6):
- Daxx (death-domain associated protein): implicated via orthology, IEA based on DAXX (Hsa)
- Mgmt (O-6-methylguanine-DNA methyltransferase): implicated via orthology, IEA based on MGMT (Hsa)
- Slc2a2 (solute carrier family 2 member 2): marker via orthology, IEA based on SLC2A2 (Hsa)
- Btc (betacellulin): marker via orthology, IEA based on BTC (Hsa)
- Sstr4 (somatostatin receptor 4): marker via orthology, IEA based on SSTR4 (Hsa)
- Pgf (placental growth factor): implicated via orthology, IEA based on PGF (Hsa) | marker via orthology, IEA based on PGF (Hsa)

Further genes annotated to more specific terms (3):
Igf1r, Men1, Met

Disease: pancreatic endocrine carcinoma
An islet cell tumor that has material basis in epithelial cells.
Identifier: DOID:1798
Synonyms: carcinoma of endocrine pancreas; islet cell carcinoma; islet cell carcinomas; Islet Cell Tumor, Malignant; malignant neoplasm of islets of Langerhans; pancreatic neuroendocrine carcinoma
Parent terms: is a pancreatic cancer; is a islet cell tumor; is a adenocarcinoma
Child terms with annotated genes: gastrinoma (5)
